Organism: Escherichia coli K-12
Source: Gene Ontology annotations
Aspect: molecular function
Evidence codes: EXP inferred from experiment; IBA biological aspect of ancestor; IEA electronic annotation; IGI genetic interaction; IMP mutant phenotype

Genes annotated directly (6):
- alaA (glutamate--pyruvate aminotransferase AlaA): enables, IMP PMID:20729367
- alaC (glutamate--pyruvate aminotransferase AlaC): enables, IGI with alaA, avtA PMID:20729367; IBA
- arnB (UDP-4-amino-4-deoxy-L-arabinose aminotransferase): enables, IEA; IBA
- avtA (valine--pyruvate aminotransferase): enables, EXP PMID:20729367; IEA
- ydcR (fused putative DNA-binding transcriptional regulator/putative aminotransferase YdcR): enables, IBA
- yjiR (fused putative DNA-binding transcriptional regulator/putative aminotransferase YjiR): enables, IBA

Genes annotated directly: enables, IEA (6):
- patA (putrescine aminotransferase)
- aspC (aspartate aminotransferase)
- astC
- tyrB (tyrosine aminotransferase)
- argD (N-acetylornithine aminotransferase/N-succinyldiaminopimelate aminotransferase)
- ybdL

Further genes annotated to more specific terms (11):
gabT, frlB, pabA, serC, bioA, ilvE, pabB, hisC, glmS, wecE, puuE

GO term: transaminase activity
Catalysis of the transfer of an amino group to an acceptor, usually a 2-oxo acid.
Identifier: GO:0008483
Synonyms: aminotransferase activity
Parent terms: is a transferase activity, transferring nitrogenous groups
Child terms with annotated genes: N2-acetyl-L-ornithine:2-oxoglutarate 5-transaminase activity (3); S-adenosyl-L-methionine:8-amino-7-oxononanoate transaminase activity (1); O-phospho-L-serine:2-oxoglutarate transaminase activity (1); succinyldiaminopimelate:2-oxoglutarate transaminase activity (1); diamine:2-oxoglutarate transaminase activity (1); dTDP-4-amino-4,6-dideoxygalactose:2-oxoglutarate transaminase activity (1); putrescine:2-oxoglutarate transaminase activity (1); 4-aminobutyrate:2-oxoglutarate transaminase activity (2); succinylornithine:2-oxoglutarate transaminase activity (1); aminodeoxychorismate synthase activity (2); 5-aminovalerate:2-oxoglutarate transaminase activity (1); UDP-4-amino-4-deoxy-L-arabinose:2-oxoglutarate transaminase activity (1); amino acid transaminase activity (10)
